Relations of Homo sapiens SLC10A6 in curated interaction databases, through Pathway Commons

SLC10A6 interacts with ACSL5 (IntAct/BioGRID) [PMID 32296183]; ANKRD46 (IntAct/BioGRID) [PMID 32296183]; APOD (IntAct/BioGRID) [PMID 32296183]; ARL6IP1 (IntAct/BioGRID) [PMID 32296183]; ARV1 (IntAct/BioGRID) [PMID 32296183]; ATP13A1 (IntAct/BioGRID) [PMID 32296183]; BMP10 (IntAct/BioGRID) [PMID 32296183]; BTN2A2 (IntAct/BioGRID) [PMID 32296183]; C11orf24 (IntAct/BioGRID) [PMID 32296183]; C2CD2L (IntAct/BioGRID) [PMID 32296183]; CCDC167 (IntAct/BioGRID) [PMID 32296183]; CCL4 (IntAct/BioGRID) [PMID 32296183]; CDIPT (IntAct/BioGRID) [PMID 32296183]; CDS1 (IntAct/BioGRID) [PMID 32296183]; CFTR (IntAct) [PMID 35156780]; CLDND2 (IntAct/BioGRID) [PMID 32296183]; CMTM5 (IntAct/BioGRID) [PMID 32296183]; CNIH1 (IntAct/BioGRID) [PMID 32296183]; COL4A5 (IntAct/BioGRID) [PMID 32296183]; COMT (IntAct/BioGRID) [PMID 32296183]; COX20 (IntAct/BioGRID) [PMID 32296183]; CYB5B (IntAct/BioGRID) [PMID 32296183]; CYB5R3 (IntAct/BioGRID) [PMID 32296183]; CYP4F2 (IntAct/BioGRID) [PMID 32296183]; DERL1 (IntAct/BioGRID) [PMID 32296183].
SLC10A6 interacts with DGAT2L6 (IntAct/BioGRID) [PMID 32296183]; EMC6 (IntAct/BioGRID) [PMID 32296183]; ERG28 (IntAct/BioGRID) [PMID 32296183]; FA2H (IntAct/BioGRID) [PMID 32296183]; FAM3C (IntAct/BioGRID) [PMID 32296183]; FAXDC2 (IntAct/BioGRID) [PMID 32296183]; FIS1 (IntAct/BioGRID) [PMID 32296183]; FKBP8 (IntAct/BioGRID) [PMID 32296183]; FMO1 (IntAct/BioGRID) [PMID 32296183]; FUNDC2 (IntAct/BioGRID) [PMID 32296183]; FXYD3 (IntAct/BioGRID) [PMID 32296183]; FXYD6 (IntAct/BioGRID) [PMID 32296183]; GIMAP1 (IntAct/BioGRID) [PMID 32296183]; GJB6 (IntAct/BioGRID) [PMID 32296183]; GLB1 (IntAct/BioGRID) [PMID 32296183]; GOLT1B (IntAct/BioGRID) [PMID 32296183]; GOSR2 (IntAct/BioGRID) [PMID 32296183]; GPR151 (IntAct/BioGRID) [PMID 32296183]; GPT2 (IntAct/BioGRID) [PMID 30021884]; GYPA (IntAct/BioGRID) [PMID 32296183]; GYPC (IntAct/BioGRID) [PMID 32296183]; HTATIP2 (IntAct/BioGRID) [PMID 32296183]; IGFBP5 (IntAct/BioGRID) [PMID 32296183]; ITGAM (IntAct/BioGRID) [PMID 32296183]; LPAR3 (IntAct/BioGRID) [PMID 32296183].
SLC10A6 interacts with LSS (IntAct/BioGRID) [PMID 32296183]; MALL (IntAct/BioGRID) [PMID 32296183]; MFSD5 (IntAct/BioGRID) [PMID 32296183]; MFSD6 (IntAct/BioGRID) [PMID 32296183]; MGLL (IntAct/BioGRID) [PMID 32296183]; MS4A1 (IntAct/BioGRID) [PMID 32296183]; NAT8 (IntAct/BioGRID) [PMID 32296183]; NEU1 (IntAct/BioGRID) [PMID 32296183]; NINJ2 (IntAct/BioGRID) [PMID 32296183]; NRM (IntAct/BioGRID) [PMID 32296183]; OR7D4 (IntAct/BioGRID) [PMID 32296183]; ORMDL1 (IntAct/BioGRID) [PMID 32296183]; OSMR (IntAct/BioGRID) [PMID 32296183]; PEDS1 (BioGRID) [PMID 32296183]; PEDS1-UBE2V1 (BioGRID) [PMID 32296183]; PEX16 (IntAct/BioGRID) [PMID 32296183]; PIP4P1 (IntAct/BioGRID) [PMID 32296183]; PIP4P2 (IntAct/BioGRID) [PMID 32296183]; PLLP (IntAct/BioGRID) [PMID 32296183]; PLP1 (IntAct/BioGRID) [PMID 32296183]; PNLIPRP1 (IntAct/BioGRID) [PMID 32296183]; PRAF2 (IntAct/BioGRID) [PMID 32296183]; PRRT2 (IntAct/BioGRID) [PMID 32296183]; PSEN1 (IntAct/BioGRID) [PMID 32296183]; PSENEN (IntAct/BioGRID) [PMID 32296183].
SLC10A6 interacts with RNF24 (IntAct/BioGRID) [PMID 32296183]; RTP2 (IntAct/BioGRID) [PMID 32296183]; RUSF1 (IntAct/BioGRID) [PMID 32296183]; SACM1L (IntAct/BioGRID) [PMID 32296183]; SCAMP4 (IntAct/BioGRID) [PMID 32296183]; SCAMP5 (IntAct/BioGRID) [PMID 32296183]; SCD (IntAct/BioGRID) [PMID 32296183]; SERP1 (IntAct/BioGRID) [PMID 32296183]; SERP2 (IntAct/BioGRID) [PMID 32296183]; SFT2D2 (IntAct/BioGRID) [PMID 32296183]; SFXN1 (IntAct/BioGRID) [PMID 32296183]; SLC12A7 (IntAct/BioGRID) [PMID 32296183]; SLC25A46 (IntAct/BioGRID) [PMID 32296183]; SLC29A2 (IntAct/BioGRID) [PMID 32296183]; SLC30A2 (IntAct/BioGRID) [PMID 32296183]; SLC30A3 (IntAct/BioGRID) [PMID 32296183]; SLC35C2 (IntAct/BioGRID) [PMID 32296183]; SLC35G2 (IntAct/BioGRID) [PMID 32296183]; SLC38A1 (IntAct/BioGRID) [PMID 32296183]; SLC39A6 (IntAct/BioGRID) [PMID 32296183]; SLC39A9 (IntAct/BioGRID) [PMID 32296183]; SLC41A1 (IntAct/BioGRID) [PMID 32296183]; SLC66A2 (IntAct/BioGRID) [PMID 32296183]; SLC7A1 (IntAct/BioGRID) [PMID 32296183]; SMAGP (IntAct/BioGRID) [PMID 32296183].
SLC10A6 interacts with SMIM1 (IntAct/BioGRID) [PMID 32296183]; SNORC (IntAct/BioGRID) [PMID 32296183]; STATH (IntAct/BioGRID) [PMID 32296183]; STX12 (IntAct/BioGRID) [PMID 32296183]; STX7 (IntAct/BioGRID) [PMID 32296183]; STX8 (IntAct/BioGRID) [PMID 32296183]; SYNGR1 (IntAct/BioGRID) [PMID 32296183]; SYNJ2BP (IntAct/BioGRID) [PMID 32296183]; TAP1 (IntAct/BioGRID) [PMID 32296183]; TECR (IntAct/BioGRID) [PMID 32296183]; TF (IntAct/BioGRID) [PMID 32296183]; TM4SF4 (IntAct/BioGRID) [PMID 32296183]; TMEM107 (IntAct/BioGRID) [PMID 32296183]; TMEM11 (IntAct/BioGRID) [PMID 32296183]; TMEM119 (BioGRID) [PMID 32296183]; TMEM120B (IntAct/BioGRID) [PMID 32296183]; TMEM128 (IntAct/BioGRID) [PMID 32296183]; TMEM143 (IntAct/BioGRID) [PMID 32296183]; TMEM14A (IntAct/BioGRID) [PMID 32296183]; TMEM14C (IntAct/BioGRID) [PMID 32296183]; TMEM203 (IntAct/BioGRID) [PMID 32296183]; TMEM208 (IntAct/BioGRID) [PMID 32296183]; TMEM218 (IntAct/BioGRID) [PMID 32296183]; TMEM229B (IntAct/BioGRID) [PMID 32296183]; TMEM234 (IntAct/BioGRID) [PMID 32296183].
SLC10A6 interacts with TMEM239 (IntAct/BioGRID) [PMID 32296183]; TMEM242 (IntAct/BioGRID) [PMID 32296183]; TMEM252 (IntAct/BioGRID) [PMID 32296183]; TMEM262 (IntAct/BioGRID) [PMID 32296183]; TMEM50B (IntAct/BioGRID) [PMID 32296183]; TMEM60 (IntAct/BioGRID) [PMID 32296183]; TMEM65 (IntAct/BioGRID) [PMID 32296183]; TMEM86A (IntAct/BioGRID) [PMID 32296183]; TMEM86B (IntAct/BioGRID) [PMID 32296183]; TPRG1 (IntAct/BioGRID) [PMID 32296183]; TREX1 (IntAct/BioGRID) [PMID 32296183]; TSNARE1 (IntAct/BioGRID) [PMID 32296183]; TSPAN2 (IntAct/BioGRID) [PMID 32296183]; TSPO2 (IntAct/BioGRID) [PMID 32296183]; TVP23B (IntAct/BioGRID) [PMID 32296183]; UBE2J1 (IntAct/BioGRID) [PMID 32296183]; UBE2V1 (BioGRID) [PMID 32296183]; UBR3 (BioGRID) [PMID 33961781]; UNC50 (IntAct/BioGRID) [PMID 32296183]; VAMP4 (IntAct/BioGRID) [PMID 32296183]; YIPF1 (IntAct/BioGRID) [PMID 32296183]; YIPF2 (IntAct/BioGRID) [PMID 32296183]; YIPF6 (IntAct/BioGRID) [PMID 32296183]; ZDHHC15 (IntAct/BioGRID) [PMID 32296183]; ZFPL1 (IntAct/BioGRID) [PMID 32296183].